laminin-211 trimer
Homo sapiens, Gene Ontology annotations

A laminin complex composed of alpha2, beta1 and gamma1 polypeptide chains.

Identifier: GO:0005607
Synonyms: laminin-2 complex; laminin-211 complex
Parent terms: is a laminin trimer
Aspect: cellular component
Evidence codes: IDA direct assay; IEA electronic annotation; TAS traceable author statement

Genes annotated directly (3):
- LAMA2 (laminin subunit alpha 2): part of, TAS PMID:21421915; IEA
- LAMB1 (laminin subunit beta 1): part of, TAS PMID:15894315; IDA PMID:16289578; TAS PMID:21421915
- LAMC1 (laminin subunit gamma 1): part of, TAS PMID:21421915; IEA
